# rno-miR-29b-3p

Organism: Rattus norvegicus
Source: miRDB v6.0
Method: targets predicted by MirTarget, scored from 50 to 100; a score above 80 is most likely real

Predicted targets, score 80 to 90 (75):
- Lmx1a (LIM homeobox transcription factor 1 alpha)
- Smpd3 (sphingomyelin phosphodiesterase 3)
- Tmem178b (transmembrane protein 178B)
- Rap1gds1 (Rap1 GTPase-GDP dissociation stimulator 1)
- Trafd1 (TRAF type zinc finger domain containing 1)
- Ythdf1 (YTH N6-methyladenosine RNA binding protein F1)
- Phc1 (polyhomeotic homolog 1)
- Tnrc18 (trinucleotide repeat containing 18)
- Tlcd3b (TLC domain containing 3B)
- Dot1l (DOT1 like histone lysine methyltransferase)
- Pxylp1 (2-phosphoxylose phosphatase 1)
- Arf5 (ARF GTPase 5)
- Fer (FER tyrosine kinase)
- Otub2 (OTU deubiquitinase, ubiquitin aldehyde binding 2)
- Abcb6 (ATP binding cassette subfamily B member 6)
- Dpp3 (dipeptidylpeptidase 3)
- Arf2 (ADP-ribosylation factor 2)
- Adam19 (ADAM metallopeptidase domain 19)
- Mex3b (mex-3 RNA binding family member B)
- Gpx7 (glutathione peroxidase 7)
- Clock (clock circadian regulator)
- Adamts10 (ADAM metallopeptidase with thrombospondin type 1 motif, 10)
- Hdac4 (histone deacetylase 4)
- C9orf72 (C9orf72, member of C9orf72-SMCR8 complex)
- Elf2 (E74 like ETS transcription factor 2)
- Gpcpd1 (glycerophosphocholine phosphodiesterase 1)
- Ythdf3 (YTH N6-methyladenosine RNA binding protein F3)
- Ccnt2 (cyclin T2)
- Sp1 (Sp1 transcription factor)
- Rfx7 (regulatory factor X, 7)
- Mcl1 (MCL1 apoptosis regulator, BCL2 family member)
- Tmem183a (transmembrane protein 183A)
- Ubn1 (ubinuclein 1)
- Palm (paralemmin)
- Taf5 (TATA-box binding protein associated factor 5)
- Trim63 (tripartite motif containing 63)
- Eml5 (EMAP like 5)
- Fam167a (family with sequence similarity 167, member A)
- Sidt1 (SID1 transmembrane family, member 1)
- Kif26b (kinesin family member 26B)
- Stard8 (StAR-related lipid transfer domain containing 8)
- Tpm1 (tropomyosin 1)
- Hrk (harakiri, BCL2 interacting protein)
- Rere (arginine-glutamic acid dipeptide repeats)
- Tfeb (transcription factor EB)
- Carmil1 (capping protein regulator and myosin 1 linker 1)
- Map4k4 (mitogen-activated protein kinase kinase kinase kinase 4)
- Psma3 (proteasome 20S subunit alpha 3)
- Pcsk5 (proprotein convertase subtilisin/kexin type 5)
- Plekhf2 (pleckstrin homology and FYVE domain containing 2)
- Fermt2 (FERM domain containing kindlin 2)
- Pom121l2 (POM121 transmembrane nucleoporin-like 2)
- Naa40 (N(alpha)-acetyltransferase 40, NatD catalytic subunit)
- Serpinh1 (serpin family H member 1)
- Usp34 (ubiquitin specific peptidase 34)
- Morf4l2 (mortality factor 4 like 2)
- Col1a1 (collagen type I alpha 1 chain)
- Nup160 (nucleoporin 160)
- Klf4 (KLF transcription factor 4)
- Zmym3 (zinc finger MYM-type containing 3)
- Megf6 (multiple EGF-like-domains 6)
- Rarb (retinoic acid receptor, beta)
- Hapstr1 (HUWE1 associated protein modifying stress responses)
- Tmtc3 (transmembrane O-mannosyltransferase targeting cadherins 3)
- Tnfrsf1a (TNF receptor superfamily member 1A)
- Rnd3 (Rho family GTPase 3)
- Pgap2 (post-GPI attachment to proteins 2)
- Zdhhc21 (zDHHC palmitoyltransferase 21)
- Bmf (Bcl2 modifying factor)
- Nap1l3 (nucleosome assembly protein 1-like 3)
- Ybx3 (Y box binding protein 3)
- Gpr37 (G protein-coupled receptor 37)
- Dpysl5 (dihydropyrimidinase-like 5)
- Bsnd (barttin CLCNK type accessory subunit beta)
- Nav2 (neuron navigator 2)

Predicted targets, score 90 to 100 (61):
- Adamts12 (ADAM metallopeptidase with thrombospondin type 1 motif, 12)
- Adamts7 (ADAM metallopeptidase with thrombospondin type 1 motif, 7)
- Adamts9 (ADAM metallopeptidase with thrombospondin type 1 motif, 9)
- Atp1b4 (ATPase Na+/K+ transporting family member beta 4)
- Bach2 (BACH transcriptional regulator 2)
- C1qtnf6 (C1q and TNF related 6)
- Chsy1 (chondroitin sulfate synthase 1)
- Cldn1 (claudin 1)
- Col11a1 (collagen type XI alpha 1 chain)
- Col15a1 (collagen type XV alpha 1 chain)
- Col3a1 (collagen type III alpha 1 chain)
- Col4a1 (collagen type IV alpha 1 chain)
- Col5a2 (collagen type V alpha 2 chain)
- Col5a3 (collagen type V alpha 3 chain)
- Col7a1 (collagen type VII alpha 1 chain)
- Col9a1 (collagen type IX alpha 1 chain)
- Commd2 (COMM domain containing 2)
- Dcun1d4 (defective in cullin neddylation 1 domain containing 4)
- Dio2 (iodothyronine deiodinase 2)
- Dnmt3a (DNA methyltransferase 3 alpha)
- Dolpp1 (dolichyldiphosphatase 1)
- Dusp2 (dual specificity phosphatase 2)
- Dynlt1 (dynein light chain Tctex-type 1)
- Eln (elastin)
- Eva1b (eva-1 homolog B)
- Fam193b (family with sequence similarity 193, member B)
- Foxj2 (forkhead box J2)
- Glis2 (GLIS family zinc finger 2)
- Grip1 (glutamate receptor interacting protein 1)
- Hbp1 (HMG-box transcription factor 1)
- Hormad1 (HORMA domain containing 1)
- Ifi30 (IFI30, lysosomal thiol reductase)
- Igf1 (insulin-like growth factor 1)
- Ireb2 (iron responsive element binding protein 2)
- Klhl28 (kelch-like family member 28)
- Kmt5c (lysine methyltransferase 5C)
- Lysmd1 (LysM domain containing 1)
- Mycn (MYCN proto-oncogene, bHLH transcription factor)
- Narf (nuclear prelamin A recognition factor)
- Nexmif (neurite extension and migration factor)
- Pcdha4 (protocadherin alpha 4)
- Pdik1l (PDLIM1 interacting kinase 1 like)
- Pmp22 (peripheral myelin protein 22)
- Ppic (peptidylprolyl isomerase C)
- Pxdn (peroxidasin)
- Rab30 (RAB30, member RAS oncogene family)
- Rev3l (REV3 like, DNA directed polymerase zeta catalytic subunit)
- Rnf19a (ring finger protein 19A, RBR E3 ubiquitin protein ligase)
- Rnf39 (ring finger protein 39)
- Sestd1 (SEC14 and spectrin domain containing 1)
- Sms (spermine synthase)
- Smtnl2 (smoothelin-like 2)
- Sparc (secreted protein acidic and cysteine rich)
- Tdg (thymine-DNA glycosylase)
- Traf4 (Tnf receptor associated factor 4)
- Vegfa (vascular endothelial growth factor A)
- Xkr7 (XK related 7)
- Zbtb5 (zinc finger and BTB domain containing 5)
- Zfp282 (zinc finger protein 282)
- Zfp346 (zinc finger protein 346)
- Zfp36l1 (zinc finger protein 36, C3H type-like 1)
